GO term: negative regulation of leukocyte activation
Species: Canis lupus familiaris
Database: Gene Ontology annotations
Description: Any process that stops, prevents, or reduces the frequency, rate, or extent of leukocyte activation.
Identifier: GO:0002695
Synonyms: down regulation of leukocyte activation; down-regulation of leukocyte activation; downregulation of leukocyte activation; negative regulation of immune cell activation; negative regulation of leucocyte activation
Parent terms: is a negative regulation of immune system process; is a regulation of leukocyte activation; is a negative regulation of cell activation
Regulates: negatively regulates leukocyte activation
Child terms with annotated genes: negative regulation of myeloid dendritic cell activation (1); negative regulation of mast cell activation (1); negative regulation of macrophage activation (8); negative regulation of lymphocyte activation (75); negative regulation of monocyte activation (1); negative regulation of neutrophil activation (1)
Aspect: biological process
Evidence codes: IEA electronic annotation

Genes annotated directly (1):
- GPER1 (G protein-coupled estrogen receptor 1): involved in, IEA

Further genes annotated to more specific terms (84):
FOXJ1, CBL, ATM, CST7, ZBTB7B, TBX21, SAMSN1, PRKAR1A, LOC106559612, SFRP1, ANXA1, CLEC12A, TYROBP, SOX11, ASCL2, PAG1, A0A8I3Q0E9, TNFRSF14, IL10, BTLA, BMP4, PLA2G2D, TIPE2, CD80, FER,
GLMN, PIBF1, RC3H1, TNFRSF13B, VSIR, DUSP3, VSIG4, LGALS3, CD86, CTLA4, RC3H2, CD274, CSK, CEBPB, PRNP, FN1, GLI3, LOC607055, LOC119875990, PDCD1LG2, LOC484314, TNFRSF21, SMAD7, BPI, SDC4,
DAPL1, HMGB1, LGALS9, VTCN1, LAX1, CD200, TIGIT, PLA2G2F, CD69, JAK3, HAVCR2, IHH, FOXP3, PLA2G5, SOCS5, SYT11, IL4I1, STAT5A, FGL1, PTPN22, IRF1, NR1D1, TMEM131L, CRTAM, LAG3,
IL2, TAFA3, A0A8I3RXZ7, ARG1, BANK1, LOXL3, FGR, PARP3, CTSG
